Disease: Neonatal severe primary hyperparathyroidism
Species: Homo sapiens
Database: Orphanet rare diseases and associated genes
Description: Neonatal severe primary hyperparathyroidism (NSHPT) is characterized by severe hypercalcemia (> 3.5 mM) from birth and associated with major hyperparathyroidism.
Identifier: ORPHA:417
Parent terms: is a Primary bone dysplasia with defective bone mineralization; is a Genetic hyperparathyroidism; is a Rare hyperparathyroidism

Associated genes (2):
- CASR (calcium sensing receptor): disease-causing germline mutation(s) (loss of function)
- TRPV6 (transient receptor potential cation channel subfamily V member 6): disease-causing germline mutation(s), PMID:29861107
